Organism: Drosophila melanogaster
Source: Gene Ontology annotations
Aspect: biological process
Evidence codes: IMP mutant phenotype

Genes annotated directly (2):
- ken (ken and barbie): involved in, IMP PMID:14518006
- Abd-B (Abdominal B): involved in, IMP PMID:16319117

Further genes annotated to more specific terms (6):
dsx, ix, lz, otk, otk2, slpr

GO term: female genitalia development
The process whose specific outcome is the progression of the female genitalia over time, from formation to the mature structure.
Identifier: GO:0030540
Synonyms: female genital development
Parent terms: is a genitalia development; part of female sex differentiation
Child terms with annotated genes: imaginal disc-derived female genitalia development (7); female genitalia morphogenesis (4)
